Organism: Homo sapiens
Source: Harmonizome dataset GWASdb SNP-Disease Associations
Set type: disease
Association: gene-disease associations by manual GWAS curation
Measurement: genetic association by data aggregation from genome-wide association and other genetic association studies

Genes (100):
FUT6, FUT2, ABO, FUT3, COL18A1, FAM3B, RASIP1, AFP, PPIP5K1, DBP, FUT2BP, BACH1, FUT1, RPL18, SULT2B1, B3GNT3, TAFA5, PPFIBP1, NR5A2, DAB2, IL17F, MAP1A, CA11, CHST11, TP53BP1,
SBF2, BICD1, CLPTM1L, LDLRAD4, PRB2, DAPK1, DELEC1, GRID1, RNF149, LPIN2, MYO1D, BCAR1, SMTN, PRKN, DGKH, RNF43, DCP1B, CAMK4, HNF1A, PVT1, GTF2H1, CTNNA2, PREX2, ERO1B, BTRC,
WWOX, ANKRD12, CDC42BPG, SUGCT, IMPG2, SGMS1, FAM149A, SYNDIG1, RUNX2, SIM1, MGST2, ASTN2, POC1B, NXPH1, L3MBTL4, EMILIN2, AVEN, KIAA1217, HNF4G, ATP8B1, CHST3, CAB39L, UBASH3B, TP63, EML6,
TGFBR2, KCNH8, FNBP1L, SMOC1, LPAR1, RAC2, ZNF831, APTX, TMEM213, CTIF, PRKCA, SMU1, ATP13A4, BORCS8, BAZ2B, SLC67A1, IGSF21, LGR4, DSCAM, NRG3, IQSEC1, WHRN, ACSM1, KCNK10, LIN7C

Gene set: pancreatic cancer
An endocrine gland cancer located_in the pancreas. (Human Disease Ontology, DOID_1793)
Link: http://jjwanglab.org/gwasdb/gwasdb2/gwasdb2/go_trait/DOID:1793
